# distal arthrogryposis type 1

Organism: Rattus norvegicus
Source: Rat Genome Database disease ontology annotations
Evidence codes: ISO sequence orthology

A distal arthrogryposis characterized by autosomal domiant inheritance of contractures of the distal regions of the hands and feet with no facial involvement or other anomalies.

Genes annotated directly (1):
- Tpm2 (tropomyosin 2): ISO from ClinVar PMID:11738357

Further genes annotated to more specific terms (4):
Met, Myl11, Cntnap1, Mybpc1

Identifier: DOID:0111596
Synonyms: AMCD1; DA1; digitotalar dysmorphism; distal arthrogryposis multiplex congenita, type 1; distal arthrogryposis multiplex congenita, type I; hereditary ulnar drift
Parent terms: is a distal arthrogryposis; is a Congenital Foot Deformities; is a Congenital Hand Deformities
Child terms with annotated genes: distal arthrogryposis type 1A (3); distal arthrogryposis type 1B (1); distal arthrogryposis type 1C (1)
